Relations of Homo sapiens MGST2 in curated interaction databases, through Pathway Commons

MGST2 interacts with APOD (BioGRID) [PMID 33961781]; ASIC1 (IntAct/BioGRID) [PMID 32296183]; BCL2L10 (IntAct/BioGRID) [PMID 32296183]; BCL2L2 (IntAct/BioGRID) [PMID 32296183]; BCL2L2-PABPN1 (IntAct/BioGRID) [PMID 32296183]; C3orf52 (IntAct/BioGRID) [PMID 32296183]; CBL (BioGRID) [PMID 36470425]; CCL3L1 (IntAct/BioGRID) [PMID 32296183]; CCL3L3 (IntAct/BioGRID) [PMID 32296183]; CLEC14A (IntAct/BioGRID) [PMID 32296183]; CREB3 (IntAct/BioGRID) [PMID 25910212]; CREB3L1 (IntAct/BioGRID) [PMID 32296183]; CST8 (BioGRID) [PMID 33961781]; CTXN3 (IntAct/BioGRID) [PMID 32296183]; DDX39A (BioGRID) [PMID 32393512]; DNAJC30 (IntAct/BioGRID) [PMID 32296183]; E2F4 (BioGRID) [PMID 35253629]; EGFR (BioGRID) [PMID 26320552]; GIMAP5 (IntAct/BioGRID) [PMID 32296183]; GJA8 (IntAct/BioGRID) [PMID 32296183]; GPX8 (IntAct/BioGRID) [PMID 32296183]; HDHD2 (HPRD) [PMID 16169070]; HNF4A (BIND) [PMID 14988562]; JUN (IntAct) [PMID 25609649]; PLN (IntAct/BioGRID) [PMID 32296183].
MGST2 interacts with PNKP (IntAct/BioGRID) [PMID 32296183]; PRKN (BioGRID) [PMID 35509820]; RAF1 (BioGRID) [PMID 36244648]; RELL2 (IntAct/BioGRID) [PMID 28514442, 33961781]; RIPPLY3 (BioGRID) [PMID 33961781]; SEC22A (IntAct/BioGRID) [PMID 32296183]; SEC22B (IntAct/BioGRID) [PMID 32296183]; SGCB (IntAct/BioGRID) [PMID 32296183]; STX8 (IntAct/BioGRID) [PMID 32296183]; TMEM167B (IntAct/BioGRID) [PMID 32296183]; TMEM207 (IntAct/BioGRID) [PMID 32296183]; TP53 (BioGRID) [PMID 32807901]; VAMP3 (IntAct/BioGRID) [PMID 32296183].